GO term: isocitrate dehydrogenase (NAD+) activity
Species: Bos taurus
Database: Gene Ontology annotations
Description: Catalysis of the reaction: isocitrate + NAD+ = 2-oxoglutarate + CO2 + NADH.
Identifier: GO:0004449
Synonyms: isocitrate dehydrogenase (NAD) activity; isocitrate:NAD+ oxidoreductase (decarboxylating); NAD dependent isocitrate dehydrogenase activity; NAD isocitrate dehydrogenase activity; NAD isocitric dehydrogenase activity; NAD-linked isocitrate dehydrogenase activity
Parent terms: is a isocitrate dehydrogenase [NAD(P)+] activity
Aspect: molecular function
Evidence codes: EXP inferred from experiment; IBA biological aspect of ancestor; IEA electronic annotation; ISS sequence or structural similarity

Genes annotated directly (2):
- IDH3A (isocitrate dehydrogenase (NAD(+)) 3 catalytic subunit alpha): enables, EXP PMID:7654189; IEA; ISS; IBA
- IDH3G (isocitrate dehydrogenase (NAD(+)) 3 non-catalytic subunit gamma): enables, ISS
